Structure: anal depressor muscle (part 1 of 2)
Species: Caenorhabditis elegans
Database: WormBase anatomy annotations
Description: a single, H-shaped cell which lies just above the anus and connects the roof of the anal canal to the dorsal bodywall; its contractions act to increase the size of the anal opening by lifting the roof of the rectum and hence facilitate expulsion of intestinal contents.
Identifier: WBbt:0004292
Parent terms: is a enteric muscle

Genes expressed here (153):
- aakg-4: WBPaper00044832
- acr-16: WBPaper00028761; WBPaper00038246 | enriched, WBPaper00065841
- acr-8: WBPaper00025218
- acs-20: WBPaper00035868
- aex-2: WBPaper00032261 | enriched, WBPaper00061340
- aldo-1: WBPaper00006525; WBPaper00038444 | enriched, WBPaper00029359
- arg-1: WBPaper00029191; WBPaper00034675 | enriched, WBPaper00065841
- ari-1.1: WBPaper00027075
- bkip-1: WBPaper00037877
- C01G6.4: WBPaper00030839
- C18B2.3: WBPaper00031003 | enriched, WBPaper00065841
- C29F5.1: WBPaper00034649; WBPaper00038444 | enriched, WBPaper00065841
- C46H11.6: WBPaper00028849 | enriched, WBPaper00065841
- C54D10.5: WBPaper00050558
- cah-4: WBPaper00035094
- cca-1: WBPaper00025210
- cdh-4: WBPaper00031584
- ceh-24: WBPaper00003015 | enriched, WBPaper00065841
- clh-3: WBPaper00004423 | enriched, WBPaper00061340
- col-99: WBPaper00053867
- cpn-3: WBPaper00031003 | enriched, WBPaper00061340; WBPaper00065841
- cri-2: WBPaper00031003 | enriched, WBPaper00065841
- cth-2: WBPaper00006525; WBPaper00038444 | enriched, WBPaper00029359
- ctn-1: WBPaper00037625
- cwn-1: WBPaper00038522; WBPaper00045644 | enriched, WBPaper00061340; WBPaper00065841
- cysl-1: WBPaper00040881
- daf-41: WBPaper00038444
- deg-1 (Degenerin deg-1): WBPaper00002711
- dhs-5: WBPaper00027104 | enriched, WBPaper00065841
- dig-1: WBPaper00028377 | enriched, WBPaper00065841
- dpy-23: WBPaper00031356
- dre-1: WBPaper00006525; WBPaper00029151
- dsc-1: WBPaper00026870 | enriched, WBPaper00061340; WBPaper00065841
- dyb-1 (Dystrobrevin-1): WBPaper00040459
- egl-19: WBPaper00002912
- egl-20: WBPaper00003818; WBPaper00031356; WBPaper00038522; 2 more | enriched, WBPaper00061340; WBPaper00065841
- egl-36 (Potassium voltage-gated channel protein egl-36): WBPaper00002849 | enriched, WBPaper00065841
- endu-1: enriched, WBPaper00061340; WBPaper00065841 | uncertain, WBPaper00029055
- endu-2: WBPaper00055032; WBPaper00061106
- epi-1: WBPaper00006014 | enriched, WBPaper00061340; WBPaper00065841
- exp-1 (Gamma-aminobutyric acid receptor exp-1): WBPaper00006173 | enriched, WBPaper00061340; WBPaper00065841
- F08D12.7: WBPaper00027104 | enriched, WBPaper00065841
- F13B12.1: WBPaper00038444
- F41E7.6: WBPaper00005480; WBPaper00024630
- fli-1: uncertain, WBPaper00030927
- fln-1: uncertain, WBPaper00037051
- fln-2: WBPaper00039984
- gar-3: WBPaper00029114
- gei-8 (Nuclear receptor corepressor 1): WBPaper00042128
- glb-1: uncertain, WBPaper00032254
- glb-10: WBPaper00038444
- glb-20: WBPaper00032254 | enriched, WBPaper00061340
- glb-26: WBPaper00041849 | enriched, WBPaper00061340; WBPaper00065841
- hlh-11: WBPaper00035331
- hlh-2: WBPaper00002826 | enriched, WBPaper00065841
- hlh-25: WBPaper00048624
- hlh-8: WBPaper00003174 | enriched, WBPaper00061340; WBPaper00065841
- hmgr-1: WBPaper00045369
- islo-1: WBPaper00035538 | enriched, WBPaper00061340
- jph-1: WBPaper00061313 | enriched, WBPaper00061340
- kcnl-1: WBPaper00061002
- ketn-1: WBPaper00006525; WBPaper00003940 | enriched, WBPaper00065841
- kvs-1: WBPaper00005801 | enriched, WBPaper00065841
- lev-11 (Levamisole resistant protein 11;Tropomyosin;Tropomyosin isoforms a/b/d/f;Tropomyosin isoforms c/e): WBPaper00002237 | enriched, WBPaper00061340; WBPaper00065841
- lev-8: WBPaper00026635 | enriched, WBPaper00065841
- lim-8 (PDZ domain-containing protein): WBPaper00030924
- lim-9 (LIM domain protein;LIM zinc-binding domain-containing protein;Protein espinas): WBPaper00030924
- lin-52: WBPaper00031532
- madd-3: WBPaper00031003; WBPaper00049528
- mec-6: WBPaper00005591
- mig-1: WBPaper00030839 | enriched, WBPaper00065841
- mig-6: WBPaper00006525; WBPaper00037071 | enriched, WBPaper00061340; WBPaper00065841
- mlc-1: WBPaper00031003 | enriched, WBPaper00061340
- mlc-3: WBPaper00006525 | enriched, WBPaper00061340; WBPaper00065841
- mlp-1: WBPaper00006525 | enriched, WBPaper00061340; WBPaper00065841
- mls-1: WBPaper00005080; WBPaper00029055 | enriched, WBPaper00061340; WBPaper00065841
- mps-2: WBPaper00025063 | enriched, WBPaper00065841
- mps-4: WBPaper00025063
- mtm-6: WBPaper00046089
- mua-3: WBPaper00004799
- myo-3: WBPaper00001014 | enriched, WBPaper00065841
- nas-32: WBPaper00035910
- nhl-1 (RING finger protein nhl-1;RING-type domain-containing protein): WBPaper00006525 | enriched, WBPaper00061340; WBPaper00065841
- nid-1: WBPaper00003979 | enriched, WBPaper00061340; WBPaper00065841
- nlp-3 (Neuropeptide-Like Protein): WBPaper00056096
- num-1: WBPaper00004638
- ost-1: WBPaper00006525 | enriched, WBPaper00061340; WBPaper00065841
- pal-1: WBPaper00004499
- pat-3: WBPaper00002179
- pat-4: WBPaper00005261
- pat-6: WBPaper00005915 | enriched, WBPaper00061340
- pcm-1: WBPaper00032321
- pept-2 (Peptide transporter family 2): WBPaper00006186
- pha-4: WBPaper00031983
- pho-14 (Histidine acid phosphatase): WBPaper00031003 | enriched, WBPaper00061340; WBPaper00065841
- pkc-3 (Protein kinase C-like 3): WBPaper00002989
- plr-1: WBPaper00046126 | enriched, WBPaper00061340
- ppk-3: WBPaper00006525; WBPaper00030839
- rib-1 (Exostosin-1 homolog): WBPaper00050624
- rig-6 (Contactin rig-6): WBPaper00041705
- rsbp-1: WBPaper00035489; WBPaper00038444
- sca-1: WBPaper00004979
- scrm-3: WBPaper00006525; WBPaper00030839
- set-18: WBPaper00031003; WBPaper00038444 | enriched, WBPaper00061340; WBPaper00065841
- sgca-1: WBPaper00031003 | enriched, WBPaper00061340; WBPaper00065841
- sgcb-1: WBPaper00027104; WBPaper00031003 | enriched, WBPaper00061340; WBPaper00065841
- sli-1 (E3 ubiquitin-protein ligase CBL): WBPaper00041856
- smp-1: WBPaper00005258
- snf-11: WBPaper00027352 | enriched, WBPaper00061340; WBPaper00065841
- snf-6 (Sodium-dependent acetylcholine transporter): WBPaper00024304
- sorb-1: WBPaper00053155 | enriched, WBPaper00065841
- srd-32: WBPaper00053510 | enriched, WBPaper00061340; WBPaper00065841
- stn-2: WBPaper00032183 | enriched, WBPaper00061340; WBPaper00065841
- sup-10: WBPaper00006135; WBPaper00044940 | enriched, WBPaper00061340; WBPaper00065841
- sup-18: WBPaper00044940 | enriched, WBPaper00061340; WBPaper00065841
- T04A6.1: WBPaper00006525; WBPaper00031003 | enriched, WBPaper00065841
- T12D8.9: WBPaper00031003 | enriched, WBPaper00061340; WBPaper00065841
- T22C1.6: WBPaper00006525; WBPaper00038444 | enriched, WBPaper00061340
- tax-6: WBPaper00026729 | enriched, WBPaper00029359; WBPaper00061340
- tni-3: WBPaper00025009 | enriched, WBPaper00061340; WBPaper00065841
- tps-1: WBPaper00006525; WBPaper00061131
- ubc-25: WBPaper00005882
- uggt-1: WBPaper00060116
- uig-1: WBPaper00026657
- unc-1: WBPaper00030879 | enriched, WBPaper00061340
- unc-103: WBPaper00027020
- unc-112: WBPaper00004212
- unc-15: WBPaper00001014 | enriched, WBPaper00065841
- unc-23: WBPaper00045536
- unc-27: WBPaper00025009; WBPaper00027335 | enriched, WBPaper00065841
- unc-29: WBPaper00038246
- unc-38: WBPaper00038246
- unc-45: WBPaper00003423; WBPaper00003891
- unc-50: WBPaper00031010
- unc-52: WBPaper00006525; WBPaper00003715 | enriched, WBPaper00065841
- unc-53: WBPaper00032514
- unc-54: WBPaper00005281 | enriched, WBPaper00061340; WBPaper00065841
- unc-63: WBPaper00006525; WBPaper00038246
- unc-68: WBPaper00003239; WBPaper00005595 | enriched, WBPaper00065841
- unc-7: WBPaper00047129
- unc-80 (Protein unc-80): WBPaper00031000
- unc-87: WBPaper00002036; WBPaper00046489 | enriched, WBPaper00065841
- unc-89: WBPaper00024436 | enriched, WBPaper00061340; WBPaper00065841
- unc-9: WBPaper00030879 | enriched, WBPaper00061340 | partial, WBPaper00027055
- unc-94: WBPaper00006525; WBPaper00032351 | enriched, WBPaper00029359
- unc-95: WBPaper00024208 | enriched, WBPaper00061340; WBPaper00065841
- unc-96: WBPaper00027703 | enriched, WBPaper00065841
- unc-98: WBPaper00005938 | enriched, WBPaper00061340; WBPaper00065841 | uncertain, WBPaper00029055
- wdr-48: WBPaper00006525; WBPaper00044602
- zag-1 (Zinc finger E-box-binding homeobox protein zag-1): WBPaper00006525; WBPaper00006104 | enriched, WBPaper00061340
- zig-6: WBPaper00031003
- zig-7: enriched, WBPaper00029359; WBPaper00065841
- ZK795.3: WBPaper00025169

Genes expressed here: WBPaper00006525 (215):
aagr-3, acl-4, adss-1, ampd-1, apm-3, asm-1, atg-16.1, atgl-1, atn-1, atp-1, atp-2, atp-3, B0272.3, best-3, btbd-10, C05C10.3, C08B6.8, C09E9.1, C10G8.8, C11D2.4, C13F10.7, C16C10.1, C16C10.4, C18F10.7, C30F12.2,
cal-4, ccdc-47, cct-2, cdc-73, cdgs-1, ceh-88, cfim-2, chin-1, chup-1, clec-5, copb-1, cpsf-2, cts-1, cup-5, dcap-1, dct-6, ddr-2, dgk-4, dhc-1, dhhc-4, did-2, dis-3, dnj-11, dnj-12, E02D9.1,
eif-1.A, eif-2Bepsilon, eif-2gamma, eif-3.B, eif-3.E, eif-3.H, elo-1, enol-1, erd-2.1, erfa-3, erp-44.1, F08G12.1, F20D6.11, F33H2.3, F38A1.8, F40F9.10, F47B7.2, F53B1.2, F56C9.10, fat-2, fbp-1, fkb-6, glc-4, gpa-7, gsp-2,
gst-10, har-1, hel-1, him-17, hlh-30, hmg-1.2, hmg-11, hpo-29, hsp-1, ife-4, isp-1, kap-1, kdin-1, kin-19, klc-2, klu-1, larp-1, let-756, let-92, lis-1, lmbr-1, M106.3, maea-1, mbf-1, mboa-6,
mccc-1, mig-10, miz-1, mtch-1, myrf-1, ncl-1, ndua-5, nduf-7, nduf-9, nhx-8, nifk-1, nlr-1, nmad-1, nmt-1, nmy-1, nol-6, nra-4, ntfc-1, ogdh-1, paa-1, pad-1, parg-1, pas-4, pbrm-1, pdhb-1,
pnk-4, ppk-2, ppm-1.A, prmt-1, ptb-1, R12E2.13, rab-6.2, rbm-28, repo-1, rer-1, rnf-145, rpl-11.2, rpl-12, rpl-28, rpl-34, rpl-7A, rplp-0, rpn-5, rpn-7, rps-17, rps-21, rps-27, rpsa-1, rpt-3, rpt-5,
rpy-1, rskn-2, rsp-8, sahd-1, sax-3, sec-5, sel-9, sft-4, shc-1, siah-1, sir-2.2, slc-36.1, smk-1, snr-1, snr-5, sra-2, srab-5, srbc-58, srh-15, srt-20, sta-1, stau-1, stn-1, sucg-1, sup-12,
swan-2, syf-3, sym-4, syx-5, T22D1.3, T24H10.1, tap-1, tars-1, tceb-3, tli-1, tmed-10, tomm-40, tre-2, tsg-101, ttc-7, ttyh-1, twf-2, uaf-2, ubc-20, unc-36, unc-57, unc-6, unc-83, vdac-1, vps-52,
vtip-1, W02B3.4, wdr-23, wts-1, xbx-6, Y41D4A.4, Y47G6A.7, Y53C12B.1, Y54G2A.18, Y69A2AR.18, Y75B8A.7, yju-2, ZC506.1, ZK512.2, ZK829.7

Genes expressed here: WBPaper00006525 | enriched, WBPaper00029359 (23):
srpa-68, pde-2, arf-1, mig-38, sftb-2, rpn-8, acl-8, cul-3, lin-1, vps-36, sams-3, dlat-1, ndk-1, rps-23, mrps-17, unc-78, R07E5.7, hphd-1, T23B12.6, rpl-10L, gid-1, pptr-2, rpl-24

Genes expressed here: WBPaper00006525 | enriched, WBPaper00065841 (19):
cpna-2, D2045.9, dpf-2, emb-9, F35G2.1, far-6, fbl-1, gsnl-1, K08E7.8, K09A9.6, let-2, lgc-34, nas-39, slc-5A12, spp-10, tag-18, tag-243, tnt-2, unc-120

Genes expressed here: WBPaper00006525 | enriched, WBPaper00061340 (5):
- F43B10.1 (EF-hand domain-containing protein)
- fath-1 (Fatty acid 2-hydroxylase)
- hsp-70 (Heat shock protein 70)
- rbm-26 (C3H1-type domain-containing protein;RRM domain-containing protein)
- unc-44 (AO66 ankyrin;Ankyrin-2;Trans-sialidase;UNC-44;ZU5 domain-containing protein)

Genes expressed here: WBPaper00006525; WBPaper00038444 (10):
- T10B11.6 (Transmembrane protein 53)
- R04F11.5 (Mitochondrial import inner membrane translocase subunit Tim29)
- vps-2 (Charged multivesicular body protein 2a)
- tmie-1 (Transmembrane inner ear)
- yop-1 (Receptor expression-enhancing protein)
- ola-1 (Obg-like ATPase 1)
- tns-1 (Tensin homolog)
- rtfo-1 (RNA polymerase-associated protein RTF1 homolog)
- Y40B1B.7 (Coiled-coil domain-containing protein 86)
- cbpl-1 (Cortactin-binding protein-2 N-terminal domain-containing protein)

Genes expressed here: WBPaper00001497 (4):
- hsp-16.1 (Heat shock protein Hsp-16.1/Hsp-16.11)
- hsp-16.2 (Heat shock protein hsp-16.2;SHSP domain-containing protein)
- hsp-16.41 (Heat shock protein Hsp-16.41)
- hsp-16.48 (Heat shock protein Hsp-16.48/Hsp-16.49)

Genes expressed here: WBPaper00005281 (6):
dpy-22 mrp-5 nud-2 R09A8.5 R12E2.7 R13H4.5

Genes expressed here: WBPaper00027104 (4):
- R02E4.1 (uncharacterized protein)
- ergi-2 (Endoplasmic reticulum-Golgi intermediate compartment protein 2)
- ergi-3 (Endoplasmic reticulum-Golgi intermediate compartment protein 3)
- npr-16 (G-protein coupled receptors family 1 profile domain-containing protein)

Genes expressed here: WBPaper00029055 (6):
blmp-1, ceh-18, dhhc-10, hmbx-1, nhr-18, zfh-2

Genes expressed here: WBPaper00044287 (4):
bicd-1, rab-19, smim-14, tor-1

Genes expressed here: WBPaper00053510 (5):
srx-1, srab-7, srg-31, str-102, srr-3

Genes expressed here: enriched, WBPaper00029359 (31):
- dys-1 (Dystrophin;Dystrophin-1)
- spin-1 (Major facilitator superfamily (MFS) profile domain-containing protein)
- rps-5 (Small ribosomal subunit protein uS7)
- mvk-1 (GHMP kinase C-terminal domain-containing protein)
- F46H5.4 (C2 DOCK-type domain-containing protein)
- C05D11.5 (Putative hydroxypyruvate isomerase)
- Y71F9AL.9 (CUE domain-containing protein)
- rpl-17 (Large ribosomal subunit protein uL22)
- vha-15 (putative V-type proton ATPase subunit H 2)
- adk-1 (Adenosine kinase)
- ipla-1 (Intracellular phospholipase A1)
- bcat-1 (Branched-chain-amino-acid aminotransferase, cytosolic)
- pak-2 (Serine/threonine-protein kinase pak-2)
- pdfr-1 (Calcitonin receptor-like protein 1)
- pccb-1 (Propionyl-CoA carboxylase beta chain, mitochondrial)
- kin-18 (Serine/threonine-protein kinase SULU)
- efhd-1 (EF-hand domain-containing protein)
- pgm-1 (phosphoglucomutase (alpha-D-glucose-1,6-bisphosphate-dependent))
- C05G5.1 (MFS domain-containing protein)
- cubn-1 (Cubilin homolog)
- bec-1 (Beclin homolog)
- pdi-2 (Protein disulfide-isomerase 2)
- C50D2.7 (putative ADP-dependent glucokinase)
- mthf-1 (putative methylenetetrahydrofolate reductase (NADPH))
- hex-1 (Beta-hexosaminidase A)
- lias-1 (Lipoyl synthase, mitochondrial)
- ngp-1 (Nucleolar GTP-binding protein 2)
- ima-3 (Importin subunit alpha-3)
- serp-1.1 (Stress-associated endoplasmic reticulum protein 2)
- kars-1 (Lysine--tRNA ligase)
- par-1 (Serine/threonine-protein kinase par-1)

Genes expressed here: enriched, WBPaper00061340; WBPaper00065841 (118):
- egl-23 (Potassium channel domain-containing protein)
- act-1 (Actin-1)
- clik-1 (Calponin-like protein OV9M)
- trp-1 (Transient receptor ion channel domain-containing protein;Transient-receptor-potential-like protein)
- gplb-1 (Glycoprotein hormone subunit beta domain-containing protein)
- D2092.4 (Thioredoxin domain-containing protein)
- aqp-2 (Aquaporin-9)
- egl-15 (Myoblast growth factor receptor egl-15;receptor protein-tyrosine kinase)
- F40A3.6 (uncharacterized protein)
- lbp-3 (Cytosolic fatty-acid binding proteins domain-containing protein;Fatty acid-binding protein homolog 3)
- sgn-1 (Sarcoglycan complex subunit protein)
- timp-1 (NTR domain-containing protein)
- sqr-1 (G-protein coupled receptors family 1 profile domain-containing protein;Putative G-protein coupled receptor F59B2.13)
- pat-9 (C2H2-type domain-containing protein;Zinc finger protein pat-9)
- Y34B4A.4 (Rap guanine nucleotide exchange factor 1;Ras-GEF domain-containing protein)
